CP-55940
Homo sapiens, DSigDB

Evidence: ChEMBL activity

Targets (4):
- ATAD5 (ATPase family AAA domain containing 5): Potency 16353.5 nM
- CNR1 (cannabinoid receptor 1)
- CNR2 (cannabinoid receptor 2)
- CYP2C9 (cytochrome P450 family 2 subfamily C member 9): Potency 25118.9 nM
